microRNA set: GO0030522 intracellular receptor mediated signaling pathway
Species: Homo sapiens
Database: miEAA, miRWalk GO mature

microRNAs (66):
hsa-let-7a-5p, hsa-let-7b-5p, hsa-let-7d-5p, hsa-let-7e-5p, hsa-miR-1-3p, hsa-miR-100-5p, hsa-miR-101-3p, hsa-miR-106a-5p, hsa-miR-106b-5p, hsa-miR-10a-5p, hsa-miR-10b-5p, hsa-miR-124-3p, hsa-miR-125a-5p, hsa-miR-125b-5p, hsa-miR-130b-3p, hsa-miR-132-3p, hsa-miR-133a-3p, hsa-miR-137-3p, hsa-miR-141-3p, hsa-miR-148a-3p, hsa-miR-148b-3p, hsa-miR-149-5p, hsa-miR-155-5p, hsa-miR-16-5p, hsa-miR-17-5p,
hsa-miR-181a-5p, hsa-miR-181b-5p, hsa-miR-185-5p, hsa-miR-192-5p, hsa-miR-196a-5p, hsa-miR-197-3p, hsa-miR-19a-3p, hsa-miR-200b-3p, hsa-miR-200c-3p, hsa-miR-20a-5p, hsa-miR-20b-5p, hsa-miR-21-5p, hsa-miR-217-5p, hsa-miR-22-3p, hsa-miR-26a-5p, hsa-miR-26b-5p, hsa-miR-302a-3p, hsa-miR-302d-3p, hsa-miR-30a-5p, hsa-miR-30b-3p, hsa-miR-30d-5p, hsa-miR-331-3p, hsa-miR-335-5p, hsa-miR-337-3p, hsa-miR-33a-5p,
hsa-miR-346, hsa-miR-372-3p, hsa-miR-421, hsa-miR-423-3p, hsa-miR-488-5p, hsa-miR-519d-3p, hsa-miR-615-3p, hsa-miR-625-5p, hsa-miR-652-3p, hsa-miR-744-5p, hsa-miR-877-5p, hsa-miR-9-5p, hsa-miR-92a-3p, hsa-miR-93-5p, hsa-miR-935, hsa-miR-98-5p
